Disease: spermatogenic failure 7
Species: Homo sapiens
Database: Alliance of Genome Resources disease annotations
Description: A spermatogenic failure that is characterized by autosomal recessive inheritance of impaired or absent sperm motility and increased incidence of morphologically abnormal sperm that has material basis in mutation in the CATSPER1 gene on chromosome 11q13.
Identifier: DOID:0070173
Synonyms: CATSPER1-related male infertility; CATSPER1-related nonsyndromic male infertility; CATSPER-related nonsyndromic male infertility; MIAR; MIM:612997; SPGF7
Parent terms: is a autosomal recessive disease; is a spermatogenic failure; is a Asthenozoospermia
Evidence codes: IAGP association of genotype and phenotype

Associated genes (1):
- CATSPER1 (cation channel sperm associated 1): implicated, IAGP
